senile cataract
Caenorhabditis elegans, Alliance of Genome Resources disease annotations

A cataract that is characterized by thickening and loss of transparency of the lens with age progression, caused by a multifactorial etiology related to aging.

Identifier: DOID:9669
Synonyms: age-related cataract
Parent terms: is a cataract; is a Diseases of the Aged
Evidence codes: IEA electronic annotation

Associated genes (19):
- atm-1 (Serine/threonine-protein kinase ATM): implicated via orthology, IEA based on ATM (Hsa)
- cki-1 (Cyclin-dependent kinase inhibitor 1): marker via orthology, IEA based on CDKN1B (Hsa)
- cki-2 (Cyclin-dependent kinase inhibitor domain-containing protein): marker via orthology, IEA based on CDKN1B (Hsa)
- ctl-1 (Catalase-2): marker via orthology, IEA based on CAT (Hsa)
- ctl-2 (Peroxisomal catalase 1): marker via orthology, IEA based on CAT (Hsa)
- ctl-3 (Catalase): marker via orthology, IEA based on CAT (Hsa)
- F56A4.3 (GST N-terminal domain-containing protein): implicated via orthology, IEA based on GSTP1 (Hsa)
- F56A4.4 (GST N-terminal domain-containing protein): implicated via orthology, IEA based on GSTP1 (Hsa)
- gsr-1 (Glutathione reductase, mitochondrial): marker via orthology, IEA based on GSR (Hsa)
- gst-1 (Glutathione S-transferase P): implicated via orthology, IEA based on GSTP1 (Hsa)
- gst-10 (Glutathione S-transferase P 10;glutathione transferase): implicated via orthology, IEA based on GSTM1 (Hsa); IEA based on GSTP1 (Hsa)
- gst-23 (Glutathione S-transferase): implicated via orthology, IEA based on GSTM1 (Hsa); IEA based on GSTP1 (Hsa)
- gst-25 (Glutathione S-transferase): implicated via orthology, IEA based on GSTP1 (Hsa)
- gst-41 (glutathione transferase): implicated via orthology, IEA based on GSTP1 (Hsa)
- hsp-1 (Heat shock protein hsp-1): implicated via orthology, IEA based on HSPA1B (Hsa)
- sir-2.1 (NAD-dependent protein deacetylase sir-2.1): marker via orthology, IEA based on SIRT1 (Hsa)
- wrn-1 (ATP-dependent helicase wrn-1): implicated via orthology, IEA based on WRN (Hsa)
- xpd-1 (General transcription and DNA repair factor IIH helicase subunit XPD): implicated via orthology, IEA based on ERCC2 (Hsa)
- Y45G12C.3 (GST N-terminal domain-containing protein): implicated via orthology, IEA based on GSTP1 (Hsa)
